Organism: Homo sapiens
Source: Gene Ontology annotations
Aspect: biological process
Evidence codes: IBA biological aspect of ancestor; IDA direct assay; IEA electronic annotation; IMP mutant phenotype; ISS sequence or structural similarity; NAS non-traceable author statement; TAS traceable author statement

Genes annotated directly (36):
- AXIN2 (axin 2): involved in, IMP PMID:17072303
- BCLAF1 (BCL2 associated transcription factor 1): involved in, NAS PMID:18794151
- CIRBP (cold inducible RNA binding protein): involved in, IDA PMID:11574538
- E2F1 (E2F transcription factor 1): involved in, IDA PMID:15766563
- EIF4ENIF1 (eukaryotic translation initiation factor 4E nuclear import factor 1): involved in, IDA PMID:24335285; IDA PMID:32354837
- ELAVL1 (ELAV like RNA binding protein 1): acts upstream of or within, IDA PMID:21613615 | involved in, IMP PMID:19029303; IDA PMID:31358969; IEA
- FAM76B (family with sequence similarity 76 member B): involved in, IMP PMID:38421448
- FBLL1 (fibrillarin like rRNA 2'-O-methyltransferase 1): involved in, ISS; IEA
- FUS (FUS DNA/RNA binding protein): acts upstream of or within, IDA PMID:27378374
- GDNF (glial cell derived neurotrophic factor): involved in, IDA PMID:12358785
- HNRNPU (heterogeneous nuclear ribonucleoprotein U): involved in, IDA PMID:17174306
- IREB2 (iron responsive element binding protein 2): involved in, TAS PMID:9924025
- LARP1 (La ribonucleoprotein 1, translational regulator): involved in, IMP PMID:25940091; IMP PMID:28673543; IEA
- MEIOC (meiosis specific with coiled-coil domain): involved in, IBA; IEA
- METTL14 (methyltransferase 14, N6-adenosine-methyltransferase non-catalytic subunit): involved in, IDA (has input MYB; causally upstream of positive regulation of translation; has input MYC; causally upstream of positive regulation of translation) PMID:29290617; IEA
- NOCT (nocturnin): involved in, ISS; IEA
- NRDE2 (NRDE-2, necessary for RNA interference, domain containing): involved in, IMP PMID:30842217
- PABPC1 (poly(A) binding protein cytoplasmic 1): involved in, TAS PMID:11997512
- PAIP1 (poly(A) binding protein interacting protein 1): involved in, TAS PMID:11997512
- PNN (pinin, desmosome associated protein): involved in, NAS PMID:18794151
- PRRC2A (proline rich coiled-coil 2A): involved in, ISS; IEA
- PRRC2B (proline rich coiled-coil 2B): involved in, IMP PMID:41385325; ISS
- QKI (QKI, KH domain containing RNA binding): involved in, IDA PMID:32732889; IEA
- RBM24 (RNA binding motif protein 24): involved in, IMP PMID:29104163; IBA
- SEPTIN14P20 (septin 14 pseudogene 20): involved in, IDA PMID:32245947
- SLC11A1 (solute carrier family 11 member 1): involved in, ISS
- SNIP1 (Smad nuclear interacting protein 1): involved in, NAS PMID:18794151
- SNW1 (SNW domain containing 1): involved in, NAS PMID:18794151
- TAF15 (TATA-box binding protein associated factor 15): acts upstream of or within, IDA PMID:27378374
- TENT5C (terminal nucleotidyltransferase 5C): involved in, IDA PMID:28931820; IBA; IEA
- THORLNC (testis associated oncogenic lncRNA): involved in, IMP (part of positive regulation of cell population proliferation) PMID:29245011
- THRAP3 (thyroid hormone receptor associated protein 3): involved in, IMP PMID:18794151; NAS PMID:18794151
- VIP (vasoactive intestinal peptide): involved in, ISS
- YBX1 (Y-box binding protein 1): involved in, IDA PMID:31358969
- ZAR1 (zygote arrest 1): involved in, ISS; ISS (part of negative regulation of translation) PMID:36264786
- ZC3H14 (zinc finger CCCH-type containing 14): involved in, IDA PMID:27563065

Genes annotated directly: involved in, IEA (7):
CRYZ, IKBKE, LARP1B, SRSF1, TRAF2, TRAF3IP2, TRAF5

Genes annotated directly: involved in, IBA (4):
DND1, TENT5A, TENT5B, TENT5D

Complexes and other annotated entities (2):
- piR-31531: involved in, IMP (has input USP8) PMID:37332045
- SNIP1/SkIP associated RNA-processing complex: involved in, NAS PMID:18794151

Further genes annotated to more specific terms (29):
ADARB2, ANGEL2, BOLL, CSDE1, DAZ1, DAZ2, DAZ3, DAZ4, DAZL, DHX9, ELAVL4, HNRNPA0, HNRNPC, HNRNPD, IGF2BP1, IGF2BP2, IGF2BP3, L1TD1, MAPK14, MAPKAPK2, MYD88, NICOL1, RBM38, RBM47, SYNCRIP,
TARDBP, TIRAP, YBX3, ZFP36

GO term: mRNA stabilization
Prevention of degradation of mRNA molecules. In the absence of compensating changes in other processes, the slowing of mRNA degradation can result in an overall increase in the population of active mRNA molecules.
Identifier: GO:0048255
Parent terms: is a regulation of mRNA stability; is a RNA stabilization; is a negative regulation of mRNA catabolic process
Child terms with annotated genes: CRD-mediated mRNA stabilization (11); 3'-UTR-mediated mRNA stabilization (23)
